Organism: Mus musculus
Source: Enrichr library MGI Mammalian Phenotype Level 4 2024
Set type: genes associated with a phenotype
Resource: http://www.informatics.jax.org/

Genes (176):
Adra2b, Adrm1, Aimp2, Aktip, Angptl4, Ap3d1, Apob, Arg1, Arhgap1, Arid5b, Ass1, Atf2, Atp7a, Atp7b, Atp8a2, Bag3, Baz1b, Bmp4, Ca4, Canx, Cask, Cbl, Cdk4, Cdk5rap2, Chd2,
Chd7, Cited2, Clps, Cngb1, Col7a1, Creb1, Crebbp, Csf1r, Csrnp1, Cux1, Cyp1a2, Cyp24a1, Cys1, Dab1, Dbh, Dlk1, Dmbx1, Dnah5, Dnai1, Dok7, Dst, Dusp6, Edaradd, Ednrb, Efna5,
Eif2ak3, Ep300, Eri1, F3, Fermt3, Fgf15, Fgf3, Fgf8, Fgf9, Flt4, Foxa2, Foxl2, Foxp3, Gabra1, Gabra2, Gabrd, Gamt, Gdf6, Gli3, Glra1, Gnas, Grid2, Gusb, Hbb, Hbegf,
Hoxc13, Hydin, Ifih1, Il6st, INS, Insr, Invs, Irs1, Jam3, Kcna2, Kdm6b, Kit, Kitl, Large1, Lbr, Lfng, Lipi, Tbx1, Lmf1, Lmx1a, Lnpk, Lrrc7, Gck, Mark3, Mcidas,
Mef2a, Meg3, Mitf, Mmp14, Msi2, Mybpc1, Myo5a, Myo9a, Ndn, Nek1, Nipbl, Nkx2-2, Noto, Nphp3, Nr3c2, Nrg2, Nrp1, Nrxn2, Ntrk3, Oca2, Otc, Pgm3, Phox2b, Pias4, Pitpna,
Plagl1, Plcb1, Plekha1, Ppargc1b, Ppp2r5d, Pkd1, Ptger4, Ptgs2, Ptpn6, Pmp22, Reln, Rfx6, Rims1, Rlf, Runx3, Sall4, Schip1, Scn8a, Sgpl1, Sh3pxd2b, Sirt1, Slc11a2, Slc23a1, Slc34a1, Slc37a4,
Slc38a4, Slc9a1, Smad1, Smarcc2, Snrk, Snrpn, Sox2, Sox3, Spta1, T, Tcf3, Tet2, Tfcp2l1, Tgfb1, Tie1, Tiparp, Tmem67, Tns3, Tulp3, Ube3a, Uox, Vamp1, Vamp2, Vcam1, Wasf1,
Zic5

Set: Postnatal Lethality MP:0002082
